# METHYLCURCUMIN

Organism: Homo sapiens
Source: DGIdb

Targets (4):
- ERBB4 (erb-b2 receptor tyrosine kinase 4): DTC
- EGFR (epidermal growth factor receptor): DTC
- ERBB3 (erb-b2 receptor tyrosine kinase 3): DTC
- ERBB2 (erb-b2 receptor tyrosine kinase 2): DTC
